Organism: Macaca mulatta
Source: Gene Ontology annotations
Aspect: molecular function
Evidence codes: IBA biological aspect of ancestor; IEA electronic annotation

Genes annotated directly (2):
- GNRH1: enables, IBA; IEA
- GNRH2: enables, IBA

GO term: gonadotropin hormone-releasing hormone activity
The action characteristic of gonadotropin hormone-releasing hormone (GnRH), any of a family of decapeptide amide hormones that are released by the hypothalamus in response to neural and/or chemical stimuli. In at least mammals, upon receptor binding, GnRH causes the release of follicle-stimulating hormone (FSH) and luteinizing hormone (LH) by the anterior pituitary.
Identifier: GO:0005183
Synonyms: GnRH activity; gonadotrophin hormone-releasing hormone activity; LH/FSH-RF; LHRH activity; luteinizing hormone-releasing factor activity; luteinizing hormone-releasing hormone activity
Parent terms: is a hormone activity
